# ZBTB14 (zinc finger and BTB domain containing 14)

Organism: Homo sapiens
Source: RegNetwork

Targets (1):
- FHL2 (four and a half LIM domains 2)
